Disease: penile disease
Species: Mus musculus
Database: Alliance of Genome Resources disease annotations
Description: Pathological processes involving the PENIS or its component tissues.
Identifier: DOID:1529
Synonyms: penile diseases; penis disease; penis diseases
Parent terms: is a male reproductive system disease
Child terms with annotated genes: hypospadias (32); anogenital venereal wart (39); Peyronie's disease (1); Penile Neoplasms (3); priapism (3)
Evidence codes: IEA electronic annotation

Associated genes (2):
- Birc2 (baculoviral IAP repeat-containing 2): marker via orthology, IEA based on BIRC2 (Hsa)
- Birc3 (baculoviral IAP repeat-containing 3): marker via orthology, IEA based on BIRC3 (Hsa)

Further genes annotated to more specific terms (78):
- Ccnd1 (cyclin D1)
- Tlr8 (toll-like receptor 8)
- Tlr7 (toll-like receptor 7)
- Top2a (topoisomerase (DNA) II alpha)
- Ifna15 (interferon alpha 15)
- Serpinf1 (serine (or cysteine) peptidase inhibitor, clade F, member 1)
- Ppbp (pro-platelet basic protein)
- Hsd3b6 (hydroxy-delta-5-steroid dehydrogenase, 3 beta- and steroid delta-isomerase 6)
- Hsd3b5 (hydroxy-delta-5-steroid dehydrogenase, 3 beta- and steroid delta-isomerase 5)
- Ifna2 (interferon alpha 2)
- Fgf8 (fibroblast growth factor 8)
- Hsd3b8 (hydroxy-delta-5-steroid dehydrogenase, 3 beta- and steroid delta-isomerase 8)
- Il4 (interleukin 4)
- Tlr3 (toll-like receptor 3)
- Cyp1a1 (cytochrome P450, family 1, subfamily a, polypeptide 1)
- Hsd3b2 (hydroxy-delta-5-steroid dehydrogenase, 3 beta- and steroid delta-isomerase 2)
- Ptpn11 (protein tyrosine phosphatase, non-receptor type 11)
- Ptpn6 (protein tyrosine phosphatase, non-receptor type 6)
- F13a1 (coagulation factor XIII, A1 subunit)
- Kctd1 (potassium channel tetramerisation domain containing 1)
- Hoxa13 (homeobox A13)
- Ifna14 (interferon alpha 14)
- Ctla4 (cytotoxic T-lymphocyte-associated protein 4)
- Ncr1 (natural cytotoxicity triggering receptor 1)
- Hsd3b3 (hydroxy-delta-5-steroid dehydrogenase, 3 beta- and steroid delta-isomerase 3)
- Pdcd1 (programmed cell death 1)
- Ifna9 (interferon alpha 9)
- Mamld1 (mastermind-like domain containing 1)
- Hdac2 (histone deacetylase 2)
- Trim67 (tripartite motif-containing 67)
- Fgf10 (fibroblast growth factor 10)
- Ifna5 (interferon alpha 5)
- Hoxd13 (homeobox D13)
- Gstt1 (glutathione S-transferase, theta 1)
- Tlr2 (toll-like receptor 2)
- Gli3 (GLI-Kruppel family member GLI3)
- Ifna16 (interferon alpha 16)
- Fos (Fos proto-oncogene, AP-1 transcription factor subunit)
- Tnf (tumor necrosis factor)
- Foxp3 (forkhead box P3)
- Gstm6 (glutathione S-transferase, mu 6)
- Ar (androgen receptor)
- Ccl20 (C-C motif chemokine ligand 20)
- Ifna12 (interferon alpha 12)
- Ifna4 (interferon alpha 4)
- Hsd3b9 (hydroxy-delta-5-steroid dehydrogenase, 3 beta- and steroid delta-isomerase 9)
- Myd88 (myeloid differentiation primary response gene 88)
- Esr2 (estrogen receptor 2 (beta))
- Klrk1 (killer cell lectin-like receptor subfamily K, member 1)
- Ifna1 (interferon alpha 1)
- Trim9 (tripartite motif-containing 9)
- Gstm2 (glutathione S-transferase, mu 2)
- Tlr4 (toll-like receptor 4)
- Hsd3b1 (hydroxy-delta-5-steroid dehydrogenase, 3 beta- and steroid delta-isomerase 1)
- Mid1 (midline 1)
- Ifna6 (interferon alpha 6)
- Il10 (interleukin 10)
- Il21 (interleukin 21)
- Ifna13 (interferon alpha 13)
- Ifna7 (interferon alpha 7)
- Ifna11 (interferon alpha 11)
- Gstm3 (glutathione S-transferase, mu 3)
- Il2 (interleukin 2)
- Zeb1 (zinc finger E-box binding homeobox 1)
- Fgfr2 (fibroblast growth factor receptor 2)
- Tnfrsf18 (tumor necrosis factor receptor superfamily, member 18)
- Hsd3b4 (hydroxy-delta-5-steroid dehydrogenase, 3 beta- and steroid delta-isomerase 4)
- Gstm1 (glutathione S-transferase, mu 1)
- Smad3 (SMAD family member 3)
- Tgfb1 (transforming growth factor, beta 1)
- Il6 (interleukin 6)
- Mdm2 (MDM2 proto-oncogene)
- Tlr9 (toll-like receptor 9)
- Ptges (prostaglandin E synthase)
- Srd5a2 (steroid 5 alpha-reductase 2)
- Ifnab (interferon alpha B)
- Il12b (interleukin 12b)
- Bcl2 (B cell leukemia/lymphoma 2)
